Organism: Mus musculus (genes given as human orthologs)
Source: Harmonizome dataset MPO Gene-Phenotype Associations
Set type: phenotype
Association: gene-phenotype associations from phenotyping studies of knockout mice
Measurement: association by various assays depending on phenotype

Genes (9):
CASK CBS EGFR GJA1 KMT2A LEF1 MKS1 PAX7 PRRX1

Gene list: pointed snout
muzzle tapers to a small tip, sharper angle than wild type (Mammalian Phenotype Ontology, MP_0000448)
Link: http://www.informatics.jax.org/searches/Phat.cgi?id=MP:0000448
